# miR-222 in Exercise-Induced Cardiac Growth

Organism: Mus musculus
Source: miEAA, miRPathDB WikiPathways mature

microRNAs (1):
- mmu-miR-503-5p
